ZGLP1 (zinc finger GATA like protein 1)
Homo sapiens, ChEA3 tissue library, innate immunity

Content: genes co-expressed with the factor in samples of this tissue

Co-expressed genes (300):
LAMTOR4, NENF, CTD-2192J16.22, NDUFA11, MCRIP2, S100A4, NDUFA13, AURKAIP1, UBXN11, NDUFB11, IFI27L2, MRPL54, TMEM79, DUSP23, POLR2L, MZT2B, TPGS1, BLOC1S1, BRMS1, CISD3, TMEM265, GADD45GIP1, MRPL41, SERF2, LAMTOR2,
ELOB, SDHAF2, CYBA, PPP4C, COX6B1, S100A6, ARL6IP4, AP2S1, EDF1, NUDT14, FAM50A, LAGE3, TFPT, EVA1B, COPS9, GMFG, GABARAP, DPP7, RP13-512J5.1, MBD3, SURF1, MRPL23, FAAP20, ANKDD1A, JOSD2,
CLEC3B, RP11-435I10.4, SNF8, CLTB, HRAS, RP11-710M11.1, GFER, VAMP8, NDUFS6, PHPT1, RNASEK-C17orf49, FBXL15, HOMER3, MRPL28, NME3, POLR2J, DPM3, SCAND1, ROMO1, TMUB1, TRAPPC1, WASH3P, BCL7C, MRPL20, AP003419.11,
FKBP2, EIF4EBP3, TMEM219, SWI5, HCST, MAP2K2, CHMP2A, FUOM, SLC66A2, CFD, SF3B5, TSSC4, CTU1, ZFPM1, UQCC5, PRADC1, CST3, PET100, ATP5F1D, TUSC2, PQBP1, ZNF579, SAT2, ATP5ME, NICOL1,
COX4I1, RP11-178C3.1, TMEM160, MICOS13, UBA52, CEMP1, ZNF524, CIAO2B, TRAPPC2L, NDUFA2, HDAC11, STUB1, PMFBP1, RP9P, DGCR6L, ATOX1, SCX, SIRT6, STARD10, ASPSCR1, EMP3, CATSPER1, RFXANK, NDUFB7, CHMP6,
COMTD1, MICOS10, VKORC1, NSUN5P2, EIF3K, UQCR11, SULT1A3, ATP5F1E, MSRB2, FXYD5, RBM42, MGMT, B3GAT3, TREX2, RPL3P4, CCDC12, TRAPPC6A, LMAN2, CCDC152, EXOSC4, GPATCH3, NDUFB2, RP11-315D16.2, SERTAD1, UBE2J2,
FO538757.1, CLTA, IGFLR1, PHKG1, SURF2, PPAN, ARMCX7P, CFAP410, EEF1D, COX14, XAB2, DNLZ, TMEM203, SEM1, TIMM13, RP4-583P15.15, NOSIP, CCDC85B, SSNA1, BRI3, VPS28, NUDT1, GSTO1, BUD31, MCRIP1,
RILP, VPS18, ZNF593, CHCHD1, LST1, BAX, BBLN, CD2BP2, ZNF428, DNASE1L2, C11orf68, DGAT1, CCDC124, WASH6P, NOXA1, MPDU1, CHCHD10, REX1BD, RAB32, BLVRB, SERPINB6, GPAA1, MMACHC, TMEM200B, RHBDD3,
RENBP, SLC5A2, C1orf50, CDC34, UBL5, AAMDC, GUK1, FIS1, STX8, CCNQ, NPC2, CTC-260F20.3, BGLAP, WASHC1, LGALS1, COA8, PGP, ARL2, JTB, NDUFC2, DAPK3, ARFGAP1, COMMD4, RNASET2, COPRS,
TECRP1, DHRS4L2, SLX9, RNASEK, CLEC11A, GS1-393G12.13, C1QA, MAD1L1, ARF5, RPLP2, GTF2IRD1P1, UQCRQ, EGLN2, NAA10, EIF3G, RPS9, SPATA2L, PRSS36, TEN1, ZNF205, BAD, MRPL27, SLC66A1, SHARPIN, RP9,
LYPLA2, NDUFB10, SLC2A8, RP11-134F2.8, A1BG, RPL36AL, PSMG3, LTC4S, MRPL53, RFNG, DOHH, RGS10, NFKBIL1, PSMC1, PSMB3, NDUFA3, ZFAND2B, OAZ1, COMMD7, TEN1-CDK3, H2AJ, NDUFS7, TMSB10, TMEM222, FASTK,
ELMO3, TAFAZZIN, PWWP2B, GPX1, COMMD5, B4GALT7, USE1, RP11-81A22.5, SPNS1, TMEM147, CENPB, ATP5MJ, AMDHD2, CCDC61, PGLS, E4F1, ECI1, EMG1, TRMU, URM1, ANTKMT, FOXH1, AP5Z1, AGPAT2, MRPS2
